Organism: Homo sapiens
Source: Rat Genome Database disease ontology annotations
Evidence codes: IAGP association of genotype and phenotype

Genes annotated directly (1):
- GPNMB (glycoprotein nmb): IAGP from ClinVar; IAGP from OMIM; IAGP from ClinVar PMID:19416385; 2 more

Disease: primary localized cutaneous amyloidosis 3
A primary cutaneous amyloidosis that is characterized by deposits of keratinocyte-derived amyloid in the skin and that has material basis in homozygous or compound heterozygous mutation in the GPNMB gene on chromosome 7p15. Onset occurs before puberty and involves macular or reticulate hyperpigmentation admixed with symmetrically distributed guttate hypopigmented and hyperpigmented lesions.
Identifier: DOID:0080932
Synonyms: ACD; amyloidosis cutis dyschromica; GPNMB-related condition; PLCA3
Parent terms: is a primary cutaneous amyloidosis
